# CHAST

Organism: Homo sapiens
Source: LncTarD

Negatively regulated targets (1):
- PLEKHM1 (pleckstrin homology and RUN domain containing M1): Hypertrophic cardiomyopathy, cell autophagy(-);cardiac hypertrophy(+); PMID 26888430
